lichen planus
Saccharomyces cerevisiae S288C, Alliance of Genome Resources disease annotations

A lichen disease that is located in skin, located in tongue or located in oral mucosa, which presents itself in the form of papules, lesions or rashes.

Identifier: DOID:9201
Synonyms: lichen ruber planus; lichen rubra planus
Parent terms: is a lichen disease
Evidence codes: IEA electronic annotation

Associated genes (2):
- CTA1 (catalase A): marker via orthology, IEA based on CAT (Hsa)
- CTT1 (catalase T): marker via orthology, IEA based on CAT (Hsa)
